Organism: Aspergillus nidulans FGSC A4
Source: Gene Ontology annotations
Aspect: molecular function
Evidence codes: IEA electronic annotation

Genes annotated directly (1):
- ANIA_05631 (uncharacterized protein): enables, IEA

Further genes annotated to more specific terms (2):
- ANIA_01400 (PPP1R11/YPI1 family protein)
- ANIA_02425

GO term: protein phosphatase binding
Binding to a protein phosphatase.
Identifier: GO:0019903
Parent terms: is a phosphatase binding
Child terms with annotated genes: protein phosphatase 1 binding (2)
